Organism: Mus musculus
Source: MSigDB 2026.2.Mm, GO cellular component

Members (134):
Abca4 Adgrv1 Ahi1 Alpk1 Ank3 Arl3 Arr3 Atp1a4 Bbs4 Bbs7 Bsg Cacna1f Ccdc66 Cdhr1 Cep250 Cep290 Cerkl Cetn1 Cetn2 Cetn3 Cfap410 Cib2 Cnga1 Cnga3 Cngb1
Cngb3 Crb1 D630045J12Rik Fam161a Gnat1 Gnat2 Gnat3 Gnb1 Gnb3 Gnb5 Gngt1 Gngt2 Grk1 Guca1a Guca1b Gucy2e Gucy2f Hnf1a Ift122 Ift140 Ift20 Ift52 Ift57 Ift88 Impg1
Inha Iqcb1 Kif17 Kif3a Kifap3 Lca5 Lyar Magi2 Mak Map1a Map1b Mdm1 Mertk Myo3b Myo5a Myo7a Myrip Nphp1 Nphp4 Nup42 Nxnl1 Ocrl Opn1mw Opn1sw Opn3
Opn5 Pcare Pcdh15 Pcdhb16 Pcdhb22 Pdc Pde6a Pde6b Pde6c Pde6d Pde6g Pde6h Pex6 Phlpp2 Pip4k2a Plekhb1 Prcd Prkca Prom1 Prph Prph2 Ptgs1 Ptprk Rab27a Rab37
Rapgef4 Rcvrn Rd3 Rgs9 Rgs9bp Rho Rom1 Rp1 Rp1l1 Rpgr Rpgrip1 Rpgrip1l Sag Sdccag8 Septin2 Shank2 Slc24a1 Slc24a2 Slc24a4 Spata7 Sptbn5 Stx3 Tbcc Tmem237 Topors
Tsga10ip Ttc8 Tulp1 Ush1c Ush1g Ush2a Vcan Wdr19 Whrn

Set: GOCC_PHOTORECEPTOR_CELL_CILIUM
photoreceptor cell cilium
Exact source: GO:0097733
